Organism: Mus musculus (genes given as human orthologs)
Source: Harmonizome
observed phenotypes of transgenic mice collected from mouse phenotyping studies

## small external male genitalia
reduced size of the external masculine genital organs (Mammalian Phenotype Ontology, MP_0009202)
Genes: KL, LHB, LHCGR

## increased activity of thyroid
Genes: THRA, THRB

## abnormal palatine gland morphology
any structural anomaly of the salivary gland of the hard palate (Mammalian Phenotype Ontology, MP_0000615)
Genes: EDAR, NKX3-1, SOX2

## absent pubis
absence of the forward portion of either of the hipbones, at the juncture forming the front arch of the pelvis (Mammalian Phenotype Ontology, MP_0004691)
Genes: ALX4, FGFR2

## absent strial intermediate cells
absence of the melanocytes (i.e. crest-derived intermediate cells) normally located within the intrastrial space; loss of strial intermediate cells is known to lead to loss of the endocochlear potential (Mammalian Phenotype Ontology, MP_0006010)
Genes: EDNRB, KIT, MITF

## failure of intramembranous bone ossification
failure to initiate or a block in the process of the formation of bone in which osteoblasts secrete a collage-proteoglycan matrix that binds calcium salts and becomes calcified; intramembranous ossification is the way flat bones are formed (Mammalian Phenotype Ontology, MP_0008276)
Genes: FOXC1, HDAC8, PDS5A

## increased tail bud apoptosis
increased number of cells undergoing programmed cell death in the primordial region of the embryo that arises to form the tail of the adult (Mammalian Phenotype Ontology, MP_0012277)
Genes: FN1, MSGN1

## absent p wave
absence of the P wave which represents atrial depolarization and corresponds to electrical impulses rather than mechanical atria contractions (Mammalian Phenotype Ontology, MP_0010510)
Genes: MIR208A, NUP155, TBX3

## abnormal scala vestibuli morphology
any structural anomaly of the division of the spiral canal of the cochlea lying on the apical side of the spiral lamina and vestibular membrane (Mammalian Phenotype Ontology, MP_0003168)
Genes: DLX5, FGF3, HOXA2, TGFB2

## abnormal circulating creatine level
anomaly in the amount per unit of blood of an amino acid that is found in muscle tissue of vertebrates as phosphocreatine and supplies energy for muscle contraction when metabolized (Mammalian Phenotype Ontology, MP_0010063)
Genes: SLC6A8, STAT6

## absent subplate
absence of the transient outer neural tube region that contains the first generated post-mitotic neurons that receive synaptic input from thalamic axons and in turn project axons to the developing cortical plate (Mammalian Phenotype Ontology, MP_0008443)
Genes: MAP1B, TOP2B

## absent pancreatic acinar cell zymogen granule
absence of a membrane-bounded, cytoplasmic secretory granule found in pancreatic acinar cells and contains inactive digestive enzyme precursors (Mammalian Phenotype Ontology, MP_0009162)
Genes: PPT2, RHBDF1, SEC23B

## increased pancreas weight
increase in the average weight of the organ that secretes pancreatic juice into the duodenum and secretes glucagon and insulin into the bloodstream (Mammalian Phenotype Ontology, MP_0009108)
Genes: EPGN, GCG, GCGR, GRB10, LEP, OPRM1

## defective assembly of class i molecules
impaired production of major histocompatibility complex class I molecules (Mammalian Phenotype Ontology, MP_0001837)
Genes: PSME2, TAP1, TAP2, TAPBP

## increased pancreatic acinar cell carcinoma incidence
greater than the expected number of an adenocarcinoma arising from cells of the pancreas that secrete digestive enzymes, occurring in a specific population in a given time period (Mammalian Phenotype Ontology, MP_0008780)
Genes: BHLHA15

## decreased susceptibility to osteoporosis
reduced likelihood that an organism will develop a reduction in bone mass or atrophy of skeletal tissue, usually accompanied by gross changes to bone matrix, leading to bone fragility (Mammalian Phenotype Ontology, MP_0012072)
Genes: HIVEP3, LRRK1

## small exoccipital bone
reduced size of the bone or region on the lateral sides of the great foremen of the skull, which often forms a part of the occipital in the adult, but is usually distinct in the young (Mammalian Phenotype Ontology, MP_0004445)
Genes: FOXC2, HHAT, NKX3-2, PSIP1

## increased jejunum adenocarcinoma incidence
higher than normal incidence of a malignant neoplasm of epithelial cells in the jejunum (Mammalian Phenotype Ontology, MP_0009312)
Genes: SSBP2

## decreased macrophage cytokine production
reduced production of macrophage-derived cytokine(s) due to biosynthesis or secretion following a cellular stimulus, resulting in an decrease in its intracellular or extracellular levels (Mammalian Phenotype Ontology, MP_0011079)
Genes: CCR6, MCAM, TICAM1, TLR2, TNF

## decreased superior semicircular canal size
small size of the upper, superior segment of the long bony tube of the labyrinth that is involved in the sense of balance (Mammalian Phenotype Ontology, MP_0003166)
Genes: EFNB2, EYA1, HMX3

## increased fibrohistocytoma incidence
Genes: CDKN2A

## decreased susceptibility to dystrophic cardiac calcinosis
less likely to be stricken by dystrophic cardiac calcinosis (Mammalian Phenotype Ontology, MP_0002838)
Genes: ABCC6

## abnormal dermis papillary layer morphology
any structural anomaly of the more superficial, thin layer of the dermis that interdigitates with the epidermis (Mammalian Phenotype Ontology, MP_0009545)
Genes: FBN1, FGFR2, MPZL3, SHH, UROS

## absent b-1b cells
Genes: BLNK

## increased sebocyte number
greater than expected number of the highly specialized, sebum-producing epithelial cells of the sebaceous glands that release their content by rupture of the cell membrane and cellular degradation (Mammalian Phenotype Ontology, MP_0013378)
Genes: GJB6, PLCD1

## increased transforming growth factor level
greater concentration of a paracrine growth factor that has a potential role in embryonic development, cellular differentiation, hormone secretion, and immune function (Mammalian Phenotype Ontology, MP_0008837)
Genes: ABCB4, DMD, IL4R, ITGB3, SLPI

## decreased cumulus expansion
reduced ability of the ovarian cumulus cells to secrete an extensive extracellular matrix required for successful fertilization (Mammalian Phenotype Ontology, MP_0011701)
Genes: PABPC1L

## exocrine pancreas hyperplasia
overdevelopment or increased size of the portion of the pancreas that secretes digestive enzymes, usually due to an increased cell number (Mammalian Phenotype Ontology, MP_0003337)
Genes: SERPINF1

## abnormal ectomesenchyme morphology
any structural anomaly in the mesenchymal cells derived from neural crest cells that contribute to development of the hard and soft tissue in the head and neck, including the branchial arches (Mammalian Phenotype Ontology, MP_0006302)
Genes: SKI

## absent pituitary intermediate lobe
absence of the thin boundary between the adenohypophysis and neurohypophysis of the pituitary that produces melanocyte stimulating hormone (MSH); this area is small or absent in mammalian adults (Mammalian Phenotype Ontology, MP_0008367)
Genes: LHX3


Collection: MPO Gene-Phenotype Associations
